# VM-CUB1

Organism: Homo sapiens
Source: Enrichr library DepMap CRISPR GeneDependency CellLines 2023
Set type: genes whose CRISPR knockout reduces the fitness of a cancer cell line
Resource: https://depmap.org/

Genes (347):
DRAP1, KDM8, CEP152, MRPL14, PIGH, OR4K1, CIRSR, AURKAIP1, TUFM, ACOT12, CCDC12, POLG, VPS53, BRD2, MRPS7, NISCH, UQCRQ, HEMK2, RHOA, ARHGEF5, B4GALT3, CDC42SE1, TRMT10C, FOXO3, TSC22D2,
CIT, MFSD1, IMPDH2, YEATS2, ALG6, UNC50, TUBB4B, CMIP, MZT2A, TAF11, ACHE, SCAND1, VPS52, AQP7, MRPL12, UBA6, OR4N2, MTRF1, NFE2L3, TP63, LAMTOR4, TPRKB, CAND1, STX4, UQCR11,
ALG8, ICE2, NDUFAF4, KNTC1, SUGP2, AIFM1, KMT2D, WHAMM, MRPL44, MRPS6, ATP6V0E1, H3C11, MAPKAP1, GPATCH8, CCP110, EMC4, UTP14A, TIPARP, VPS54, ACSL3, SLC25A5, GLMN, KATNB1, EDF1, LARS2,
MRPL48, UBA5, TWNK, C1QBP, EARS2, DHX35, CDK6, KLF5, RTRAF, RASGRP2, MPHOSPH8, DHX30, GOLGA6L6, MIOS, PDCD5, ADAT3, JMJD6, ILK, TADA2A, RICTOR, GOLGA6D, ATXN10, PIK3R4, YME1L1, PKN2,
WDR4, HEATR6, STAMBP, MRPS35, KCNJ9, CYB5B, CEP135, RARS2, UCHL5, CHTF18, PDE12, TEDC2, EFR3A, C19orf25, PCNX3, KIF14, DDX1, CCDC6, AARS2, HSD17B10, MRPS27, GOLGA8N, MRPS9, METTL17, CEP131,
BRI3, SCYL1, FOSL1, WWTR1, RRAGC, NSUN4, PHF12, FAAP100, COG6, ENO1, H2AC8, PPP1R1A, MRPS25, ARMC5, NFKBIE, RAB6A, SCAF1, PPP1R35, OST4, TBL1XR1, SLC25A26, PIK3CA, TAF6L, LARP4, SINHCAF,
HNRNPA1, TRMT61A, FGF19, MRPL16, ARID2, SLIRP, NAA30, MRPS18B, ITGB1, MRPL40, CARM1, LST1, MXRA7, PABIR1, VEZT, RTTN, MRPL23, ERCC6L, BRD1, ZNF91, PYURF, CTBP2, PPIH, SPTSSA, H1-2,
FARS2, MRPL47, ERBB2, RPUSD4, SREBF1, MRPL17, UQCC3, FIS1, WARS2, VPS4A, SETX, PITRM1, ASNS, METTL1, ANKRA2, CHTF8, MRPL51, COX5B, MRPL58, NDUFA6, SIX1, VOPP1, UXS1, GSTM4, CS,
MCMBP, COASY, MRPL19, NXT1, FASN, LLPH, NUP35, ZFP36L1, GET1, ENDOG, PRKRIP1, PARS2, PTCD1, EPOP, AGAP2, MT2A, BCAR1, MYG1, DPH6, NFRKB, DNAJA1, MRPL9, SSX5, MRPS30, SLC25A38,
MYBL2, RRAGA, RELA, TUBE1, OLA1, B3GNT2, ARHGEF7, TIMM17A, AP1G2, MRPL24, TMED5, GCSH, MRPS31, COQ2, CDIN1, RCC1L, TRIR, LRRC37B, MRPS2, ELMOD3, TMEM165, ARMC10, COX6C, DPH2, MAP3K11,
STAG1, TCERG1, COG4, TMEM167A, RPP25L, ODF1, GATAD2A, WDR73, MBTPS2, EXOC4, HNRNPUL2, GAS1, SLC2A1, RHBDF1, APOOL, ATP23, CKS2, PRPF39, AMY2A, CAPRIN1, SLMAP, ACACA, PRDM10, ZFC3H1, TOMM70,
METTL15, NSMCE1, ARHGAP11A, APIP, MRPL46, ALG10B, RAB10, IMMT, CSH2, DLST, CCDC142, NDUFS2, H2AC7, ARPP19, MATN1, MRPS26, TAF4, NDE1, KRTAP5-1, NDUFA2, SLC7A5, PC, KCNC4, UBE2V1, MED7,
DHX29, DOLPP1, SLC35B2, SCNM1, POLR2M, OR7G2, AKIRIN1, EIF3K, INHBE, P2RY6, DICER1, DNLZ, DMRTC2, UBE2S, SUZ12, KAT7, PSMG1, GPI, KRTAP5-3, RABL2A, KRAS, QRSL1, CEPT1, TNPO1, FAM50A,
ADAT2, MGA, ANAPC13, NAF1, GRK2, ZNRD2, RABIF, CASC3, GJA3, SKIC2, CEP97, EGFR, MRE11, PTBP1, EIF3L, MRPL18, PRORP, TBC1D10C, GPATCH1, POLG2, RNF123, CACYBP
